Organism: Homo sapiens
Source: Enrichr library BioPlex 2017
Set type: proteins that physically interact with the named protein or belong to its complex
Resource: http://bioplex.hms.harvard.edu/

Genes (19):
- AP1S2 (adaptor related protein complex 1 subunit sigma 2)
- AP3D1 (adaptor related protein complex 3 subunit delta 1)
- AP3S1 (adaptor related protein complex 3 subunit sigma 1)
- AP3S2 (adaptor related protein complex 3 subunit sigma 2)
- CLCN7 (Cl-/H+ antiporter 7)
- CLEC11A (C-type lectin domain containing 11A)
- DCX (doublecortin)
- HDGFL3 (HDGF like 3)
- LGALS8 (galectin 8)
- LGALS9 (galectin 9)
- MANSC1 (MANSC domain containing 1)
- NR2F2 (nuclear receptor subfamily 2 group F member 2)
- RNF167 (ring finger protein 167)
- SPINT2 (serine peptidase inhibitor, Kunitz type 2)
- STX12 (syntaxin 12)
- TSPAN3 (tetraspanin 3)
- TYK2 (tyrosine kinase 2)
- VIPR1 (vasoactive intestinal peptide receptor 1)
- VTI1B (vesicle transport through interaction with t-SNAREs 1B)

Gene set: RNF13
